# PMC2556568__F2

Organism: Homo sapiens
Source: Harmonizome dataset PFOCR Pathway Figure Associations 2023
Set type: pathway

Molecular processes that handle – and mishandle – dietary lipids (Pathway Figure Optical Character Recognition, )

Genes (11):
- ABCA1 (ATP binding cassette subfamily A member 1)
- ABCG5 (ATP binding cassette subfamily G member 5)
- ABCG8 (ATP binding cassette subfamily G member 8)
- ACAT2 (acetyl-CoA acetyltransferase 2)
- APOB (apolipoprotein B)
- APOBEC1 (apolipoprotein B mRNA editing enzyme catalytic subunit 1)
- DGAT2 (diacylglycerol O-acyltransferase 2)
- NPC1L1 (NPC1 like intracellular cholesterol transporter 1)
- PC (pyruvate carboxylase)
- SAR1B (secretion associated Ras related GTPase 1B)
- TG (thyroglobulin)

Study: PMC2556568
Link: https://pfocr.wikipathways.org/figures/PMC2556568__F2.html
